Gene list: Abnormality of oral frenula
Species: Homo sapiens
Database: Enrichr library DisGeNET
Set type: genes associated with a disease
Resource: https://www.disgenet.org

Genes (9):
- COL3A1 (collagen type III alpha 1 chain)
- COL5A1 (collagen type V alpha 1 chain)
- DYNC2LI1 (dynein cytoplasmic 2 light intermediate chain 1)
- EVC (EvC ciliary complex subunit 1)
- EVC2 (EvC ciliary complex subunit 2)
- FLNA (filamin A)
- GLI1 (GLI family zinc finger 1)
- TBR1 (T-box brain transcription factor 1)
- TCTN3 (tectonic family member 3)
